Relations of Homo sapiens N4BP1 in curated interaction databases, through Pathway Commons

N4BP1 interacts with AZI2 (BioGRID) [PMID 21903422]; CDH1 (BioGRID) [PMID 25468996]; CDK6 (IntAct/BioGRID) [PMID 22094256]; CEP135 (BioGRID) [PMID 34079125]; CUL1 (BioGRID) [PMID 31319543]; CUL2 (BioGRID) [PMID 31319543]; CUL3 (IntAct/BioGRID) [PMID 21145461, 35563538]; CUL4B (BioGRID) [PMID 28225217]; FAM114A1 (BioGRID) [PMID 22863883]; FZR1 (BioGRID) [PMID 33306668]; HYPK (BioGRID) [PMID 23272104]; IFITM3 (BioGRID) [PMID 34709727]; IL1F10 (BioGRID) [PMID 33961781]; ITCH (IntAct/DIP/BioGRID) [PMID 17592138]; LITAF (IntAct/BioGRID) [PMID 32296183]; LSM1 (BIND/BioGRID) [PMID 15231747]; MARF1 (BioGRID) [PMID 29395067]; MIB1 (BioGRID) [PMID 31462741]; MID1 (IntAct/BioGRID) [PMID 32296183]; MYC (BioGRID) [PMID 30415952]; NEDD8 (IntAct/BioGRID) [PMID 30659753]; OTUD7B (BioGRID) [PMID 30213788]; PHKG2 (IntAct/BioGRID) [PMID 32707033]; RNF43 (BioGRID) [PMID 34702444]; SP7 (IntAct/BioGRID) [PMID 35140242].
N4BP1 interacts with TP73 (DIP) [PMID 17592138]; TRIM25 (BioGRID) [PMID 29395067]; TRIM5 (BioGRID) [PMID 35545034]; TRIM56 (BioGRID) [PMID 29395067]; TRIM67 (BioGRID) [PMID 36215168]; UBC (IntAct/BioGRID) [PMID 19285159, 28190767, 30659753, 31319543]; UBQLN2 (BioGRID) [PMID 33277362]; VPS33A (BioGRID) [PMID 29778605]; VPS33B (BioGRID) [PMID 29778605].